Gene set: vulvar sarcoma
Species: Homo sapiens
Database: Harmonizome dataset DISEASES Text-mining Gene-Disease Association Evidence Scores
Set type: disease
Association: gene-disease associations from automated text-mining of biomedical literature
Measurement: association by text-mining

Genes (8):
PTPRC, MKI67, KRT7, F8, TP53, AR, CD34, ESR1
